Disease: Short stature-skeletal dysplasia-retinal degeneration-intellectual disability-sensorineural hearing loss syndrome
Species: Homo sapiens
Database: Orphanet rare diseases and associated genes
Description: A rare primary bone dysplasia characterized by microcephaly, developmental delay and intellectual disability, sensorineural hearing loss, retinal degeneration, and skeletal dysplasia. Musculoskeletal abnormalities include delayed ossification of epiphyses, spondyloepimetaphyseal dysplasia, short stature, severe spinal deformities, and severe joint laxity resulting in multiple joint dislocations.
Identifier: ORPHA:589442
Parent terms: is a Primary bone dysplasia with multiple joint dislocations; is a Malformation syndrome with short stature; is a Multiple congenital anomalies/dysmorphic syndrome-intellectual disability; is a Rare syndromic genetic deafness; is a Genetic multiple congenital anomalies/dysmorphic syndrome-intellectual disability; is a Rare disorder with progressive generalized retinal disorder as a major feature; is a Genetic malformation syndrome with short stature

Associated genes (1):
- PISD (phosphatidylserine decarboxylase): disease-causing germline mutation(s), PMID:31263216
